Gene set: Sirtuin family, catalytic core domain
Species: Homo sapiens
Database: Harmonizome dataset InterPro Predicted Protein Domain Annotations
Link: https://www.ebi.ac.uk/interpro/entry/IPR026590
Set type: protein domain
Association: protein-protein domain associations by sequence similarity to domain signatures
Measurement: association by computational motif search

Genes (7):
SIRT5 SIRT4 SIRT6 SIRT7 SIRT1 SIRT3 SIRT2
